DGIdb Drug Targets 2026
Organism: Homo sapiens
Source: Harmonizome
Sets of proteins targeted by drugs by data aggregation

ACETYLSALICYLIC ACID/DIPYRIDAMOLE: COX8A
PREDNISOLONE TEBUTATE: NR3C1
E6801: HTR6
R,R-THC: ESR2, ESR1
IMMUNOCONJUGATE: KLK3
COMPOUND 7A [PMID: 24884590]: GPR52
NOMIFENSINE MALEATE: SENP1, SLC6A3, SLC6A4, SLC6A2, KCNH2
ANTI-LAG-3/PD-L1 BISPECIFIC ANTIBODY FS118: LAG3, CD274
PAMIDRONATE DISODIUM: CD86, FDPS, PTH, CASR, CXCL8
F2L: FPR3
PYY-(13-36) (MOUSE, RAT, PIG): NPY5R, NPY2R
16,16-DIMETHYL-PGE2: PTGER3, PTGER4, PTGER2
OMBITASVIR: IFNL3
COTININE: NAT1, PSMA4, CYP2A6, CHRNB4, CYP2B6, CHRNA4
SCH 40338: PTAFR
METHOXYARACHIDONOYL FLUOROPHOSPHONATE: KAT2A, VDR
DESULFATED GASTRIN-71: CCKBR
JOSAMYCIN: MRPL36, RPSA
COMPOUND 28XVII [PMID: 8809154]: PLA2G1B
BAY-593074: CNR2, CNR1
GENTAMICIN SULFATE: MRPL36, RPSA
15S-HETE: LTB4R2
CONCANAVALIN A: GRIK1, GRIK2
ANTI-EGFR MONOCLONAL ANTIBODY SYN004: EGFR
GINSENOSIDE RG3: SIRT1, NR1I2, KCNH2, NFE2L2
ALEGLITAZAR: PPARA, PPARG
SAD448: CNR2, CNR1
[11C]SB207145: HTR4
RUCAPARIB METABOLITE M324: PLK2, GSK3A
PI3K-ALPHA INHIBITOR TOS-358: PIK3CA
